Organism: Homo sapiens
Source: ChEA3 tissue library, hematopoietic
Content: genes co-expressed with the factor in samples of this tissue

Co-expressed genes (300):
IGSF6, PRPSAP1, SLC35F6, SGK3, RP11-289I10.3, LRTM1, CAMK2B, CELF4, CHST5, GIMAP7, RP11-390C19.1, RP11-809F4.4, APOBEC3A, SIGLEC14, FFAR2, CRISPLD2, FAM166AP10, DUX4L1, DUX4L2, DUX4L3, DUX4L5, DUX4L6, RP11-593P24.4, OAS1, BCDIN3D,
RP11-113I24.1, MEFV, FAM107A, MX2, NOVA1, CYP4A43P, AC006390.4, RP11-5P18.11, OR4X7P, FYB1, RP11-374I15.1, AGPAT5P1, AC007557.5, AC009237.13, MTND5P22, CARD16, RP11-148O7.2, L3MBTL4, AC137527.2, RP11-153F5.2, RP1-209B9.2, TMED4, OR9G2P, RP1-107N3.2, FAM90A18,
FAM90A19, AC006335.10, RP5-1193P9.2, ELOCP10, ELOCP34, RP11-700E23.3, PRAMEF28P, AP000351.4, AC006509.7, TSPY18P, TSPY19P, RP11-507A3.1, TRAPPC2P9, AC087499.8, AC063956.1, AC063956.2, FXYD6P3, RP11-627K11.5, RP11-529J17.5, AC005042.1, AC006499.9, AC007322.5, AC008622.1, AC008641.1, AC011380.1,
AC012363.1, AC016734.1, AC018902.1, AC022210.1, AC026449.1, AC055866.1, AC069499.1, AC073130.2, AC091304.1, AC098784.1, AC104581.1, AC105009.1, AC126407.1, AL049872.1, AL138751.1, AL158839.1, AL356135.1, AP001888.1, CR759815.1, CR847794.1, CT476828.15, CT476828.7, CT476828.8, CTD-2031P19.4, GU182354.5,
GU182358.3, HCG19P, IGHD1-1, IGHD1-14, IGHD1-20, IGHD1-26, IGHD1-7, IGHD1OR15-1A, IGHD1OR15-1B, IGHD2-21, IGHD4-11, IGHD4-17, IGHD4-23, IGHD4-4, IGHD4OR15-4A, IGHD4OR15-4B, IGHD5-12, IGHD5-18, IGHD5-24, IGHD5-5, IGHD5OR15-5A, IGHD5OR15-5B, IGHD6-13, IGHD6-19, IGHD6-25,
IGHD6-6, IGHD7-27, IGHV1OR16-2, IGHVIII-22-2, KRT18P53, NMTRS-TGA3-1, RP1-66C13.2, RP11-145M9.2, RP11-157B13.10, RP11-23E10.5, RP11-324E6.8, RP11-395E19.5, RP11-432M8.4, RP11-435I10.6, RP11-467N20.8, RP11-552E4.4, RP6-166C19.17, RP6-166C19.18, RP6-166C19.20, RP6-166C19.23, RPL41P5, TRBD1, TRDD1, TRDD2, TRDD3,
TSPY16P, USP9YP22, USP9YP24, WI2-1043J20.1, IGHVII-62-1, RP11-17E15.1, GS1-388B5.8, AC087651.1, TSPY21P, CH17-184J24.5, RP11-160K17.1, RP11-483E23.12, RP11-536P16.11, RP13-177J6.1, RP13-177J6.2, CTD-2057D4.2, CT47A6, RP1-138A5.2, RP11-485B17.12, CTB-147N14.7, RP11-14J16.1, RP4-608O15.3, RP3-393B19.1, RP11-105L10.1, KRTAP9-11P,
FAM90A3, RP1-37N7.7, RP11-42I10.3, RP11-790L1.3, ELOCP13, CTD-2579N5.4, CYP3A137P, ZNF688, SLC25A1P2, CH17-223I5.7, RP11-1236K1.11, CTD-2194M22.1, RP11-121C1.1, WBP1LP5, GU182354.3, AL135842.1, DUX4L12, RP11-726G23.8, RPS27AP14, KRTAP5-14P, RP11-492L8.1, RP5-1014O16.9, AC010154.2, ELOCP4, RP11-1437A8.7,
RP11-23E10.7, RP6-166C19.12, RP6-166C19.13, RP6-166C19.15, RP6-166C19.16, RP6-166C19.19, RP6-166C19.21, OR5AQ1P, REXO1L4P, RP11-564H18.1, RP11-568A7.1, DEFB117, RP5-901A4.5, KSR1P1, HMGN1P34, RP11-370P15.1, PLA2G12AP2, AC009121.1, GU182352.6, CTD-2331H12.9, RP1-202I21.3, RP5-891H21.1, ELOCP5, RP11-167H9.1, AC009947.2,
GIMAP5, RP11-932O9.3, KRTAP20-1, GU182353.5, RP1-232L24.5, RP11-373F14.2, RP11-657G5.2, RP13-34L8.8, RP11-183E24.1, GAPDHP53, RP11-468N14.7, GU182355.5, USP9YP8, RP11-144A16.4, GS1-388B5.6, ELOCP11, ELOCP16, AC004386.3, MTCO3P46, AC007274.5, IGHVIII-5-1, RP11-75A5.1, MRPS17P3, RP11-80F22.16, RP4-667H12.4,
IGHVIII-25-1, RP11-468N14.8, RP11-521D12.4, RP11-450H5.4, RP1-225L15.1, RP13-359K18.1, HLA-DQB3, AC007274.2, RBM22P7, AC007322.7, GPR148, MTND4LP3, CRPP1, RP11-475F14.1, RP11-575N15.1, RCC2P2, HSPE1P24, RP11-163O19.3, AC009518.3, RP11-37O16.8, LCE3B, RBMY2XP, AC073465.2, RP11-1J4.1, ELOCP17,
MTND1P1, TAAR7P, TRIM60P10Y, CTA-21C21.1, RP11-295P22.3, CTC-457E21.7, RP11-488I4.2, RP11-1437A8.2, RP11-248E9.4, AC117490.2, AC006445.1, RAB28P1, CYP2C59P, RP11-484M3.5, AL133475.1, RP11-380I20.2, RP11-510N19.3, RP11-432M8.10, RP5-1021I20.7, ELOCP32, RP11-529I21.2, IGHD2OR15-2A, IGHD2OR15-2B, ARL5AP1, MEF2AP1

Transcription factor: SP110 (SP110 nuclear body protein)
